Organism: Homo sapiens
Source: miEAA, miRBase Seed family mature

microRNAs (1):
- hsa-miR-10395-5p

microRNA set: UGAUGGA
